Curated Gene Ontology annotations of one organism
Evidence codes: IPI physical interaction

protein binding (molecular function, GO:0005515)
- S (Spike glycoprotein): enables, IPI with UniProtKB:Q9BYF1 PMID:32225175; enables, IPI with UniProtKB:Q9BYF1 PMID:34824253

Organism: Bat coronavirus RaTG13
